GO term: omega-amidase activity
Species: Drosophila melanogaster
Database: Gene Ontology annotations
Description: Catalysis of the reaction: a monoamide of a dicarboxylic acid + H2O = a dicarboxylate + NH4+. Substrates include 2-oxosuccinamate and 2-oxoglutaramate, which get converted to oxaloacetate and 2-oxoglutarate, respectively.
Identifier: GO:0050152
Synonyms: w-amidase activity
Parent terms: is a hydrolase activity, acting on carbon-nitrogen (but not peptide) bonds, in linear amides
Aspect: molecular function
Evidence codes: IBA biological aspect of ancestor; IEA electronic annotation

Genes annotated directly (1):
- CG8132 (uncharacterized protein): enables, IEA; IBA
